negative regulation of plasmatocyte differentiation (GO:0045614)
Drosophila melanogaster, FlyEnrichr library GO Biological Process 2018

Set type: genes annotated to a Gene Ontology biological process

Genes (10):
cher, CSN5, He, heix, krz, lwr, N, neur, Ser, Ulp1
